GO0017108 5 flap endonuclease activity
Homo sapiens, miEAA, miRWalk GO mature

microRNAs (13):
hsa-miR-24-3p, hsa-miR-940, hsa-miR-192-5p, hsa-miR-34a-5p, hsa-miR-1229-3p, hsa-miR-183-5p, hsa-miR-32-5p, hsa-let-7b-5p, hsa-miR-744-5p, hsa-miR-324-3p, hsa-miR-340-5p, hsa-miR-215-5p, hsa-miR-193b-3p
